Kinase: MAPK7 (mitogen-activated protein kinase 7)
Species: Homo sapiens
Database: KEA3, PIPs library
Content: binding partners predicted by PIPs

Interacting proteins (34):
MAPK3 DUSP18 DUSP10 CDC25A NRAS DUSP14 MAP2K1 BMF KIT PDGFRB DUSP19 MAP2K2 STK24 DUSP8 SSH2 DUSP6 CDC23 RAF1 NACA JAK2 DUSP16 STAT1 SSH1 BCL2L11 STAT5A
DUSP1 DUSP4 STAT3 PRKCG DUSP21 DUSP2 PDGFRA YWHAB INSR
